Organism: Homo sapiens
Source: Enrichr library GeDiPNet 2023
Set type: genes associated with a disease
Resource: http://gedipnet.bicnirrh.res.in/

Genes (24):
DGCR2, TYK2, TBX1, DGCR8, PRDM8, DBH, IMPA1, SLC6A3, AKR1C4, DGCR6, MANEA, ESS2, ICE2, HSD3B2, CPOX, HLA-A, PLA2G6, TIMM8A, HLA-DRB4, TCF4, SNCA, DNAH8, TBP, ECM1

Set: Paranoia
